# gamma-glutamyl transpeptidase deficiency

Organism: Danio rerio
Source: Alliance of Genome Resources disease annotations
Evidence codes: IEA electronic annotation

An amino acid metabolic disorder characterized by accumulation of glutathione in the plasma and urine that has material basis in homozygous or compound heterozygous mutation in GGT1 on 22q11.23.

Associated genes (5):
- ggt1b (gamma-glutamyltransferase 1b): implicated via orthology, IEA based on GGT1 (Hsa)
- si:dkey-222h21.12 (si:dkey-222h21.12): implicated via orthology, IEA based on GGT1 (Hsa)
- si:ch73-236c18.3 (si:ch73-236c18.3): implicated via orthology, IEA based on GGT1 (Hsa)
- si:ch73-59p9.2 (si:ch73-59p9.2): implicated via orthology, IEA based on GGT1 (Hsa)
- ggt1a (gamma-glutamyltransferase 1a): implicated via orthology, IEA based on GGT1 (Hsa)

Identifier: DOID:0111257
Synonyms: gamma-glutamyl transferase deficiency; gamma-glutamyltransferase deficiency; Gamma-glutamyltranspeptidase deficiency; GGT1 deficiency; GGT DEFICIENCY; Glutathionuria
Parent terms: is a autosomal recessive disease; is a amino acid metabolic disorder
